Organism: Homo sapiens
Source: Enrichr library Azimuth Cell Types 2021
Set type: marker genes of a cell type
Resource: https://azimuth.hubmapconsortium.org/

Genes (15):
- AC084033.3
- SMIM24 (small integral membrane protein 24)
- FAM30A (family with sequence similarity 30 member A)
- SOX4 (SRY-box transcription factor 4)
- AVP (arginine vasopressin)
- ANKRD28 (ankyrin repeat domain 28)
- LAPTM4B (lysosomal protein transmembrane 4 beta)
- MYB (MYB proto-oncogene, transcription factor)
- CYTL1 (cytokine like 1)
- SPINK2 (serine peptidase inhibitor Kazal type 2)
- CD34 (CD34 molecule)
- CDK6 (cyclin dependent kinase 6)
- EGFL7 (EGF like domain multiple 7)
- GATA2 (GATA binding protein 2)
- PRSS57 (serine protease 57)

Set: Hematopoietic Stem And Progenitor Cell CL0008001
